Structure: ventral epidermis primordium
Species: Drosophila melanogaster
Database: Alliance of Genome Resources curated wild-type expression
Description: A(n) primordium that develops into some denticle field anlage and some anal pad primordium and some embryonic ventral epidermis and some imaginal disc primordium and some ventral apodeme anlage and some ventral trunk epidermis primordium. It develops from some ventral neuroectoderm.
Identifier: FBbt:00005533
Parent terms: is a developing embryonic structure; is a primordium; is a ventral ectoderm derivative; part of early extended germ band embryo
Child terms with annotated genes: epidermoblast (3)

Genes expressed here (307):
- 18w: (embryonic stage 12, RNA in situ); (embryonic stage 11, RNA in situ); 4 more
- ab: (embryonic stage 12, RNA in situ); (embryonic stage 11, RNA in situ)
- abd-A: (embryonic stage 10, RNA in situ); (embryonic stage 8, RNA in situ); 4 more
- Abd-B: (embryonic stage 12, RNA in situ); (embryonic stage 11, RNA in situ); 2 more
- al: (embryonic stage 12, RNA in situ); (embryonic stage 11, RNA in situ)
- Alh (Alhambra): (embryonic stage 12, RNA in situ); (embryonic stage 11, RNA in situ)
- Alp1: (embryonic stage 11, RNA in situ); (embryonic stage 12, RNA in situ)
- Ama: (embryonic stage 11, RNA in situ); (embryonic stage 12, RNA in situ)
- Antp: (embryonic stage 12, RNA in situ); (embryonic stage 11, RNA in situ)
- aos: (embryonic stage 12, RNA in situ); (embryonic stage 11, RNA in situ)
- AOX1: (embryonic stage 11, RNA in situ); (embryonic stage 12, RNA in situ)
- ap: (embryonic stage 11, RNA in situ); (embryonic stage 12, RNA in situ)
- apt: (embryonic stage 12, RNA in situ); (embryonic stage 11, RNA in situ)
- ara: (embryonic stage 12, RNA in situ); (embryonic stage 11, RNA in situ)
- ASPP (Ankyrin-repeat, SH3-domain, and Proline-rich-region containing Protein): (embryonic stage 12, RNA in situ); (embryonic stage 11, RNA in situ)
- Atg1: (embryonic stage 11, RNA in situ); (embryonic stage 12, RNA in situ)
- B-H2: (embryonic stage 12, RNA in situ); (embryonic stage 11, RNA in situ)
- betaCOP: (embryonic stage 11, RNA in situ); (embryonic stage 12, RNA in situ)
- betaTub56D: (embryonic stage 11, RNA in situ); (embryonic stage 12, RNA in situ)
- bib: (embryonic stage 11, RNA in situ); (embryonic stage 12, RNA in situ)
- Blimp-1: (embryonic stage 11, RNA in situ); (embryonic stage 12, RNA in situ)
- bora (aurora borealis): (embryonic stage 11, RNA in situ); (embryonic stage 12, RNA in situ)
- bou: (embryonic stage 12, RNA in situ); (embryonic stage 11, RNA in situ)
- bowl: (embryonic stage 12, RNA in situ); (embryonic stage 11, RNA in situ)
- brk: (embryonic stage 12, RNA in situ); (embryonic stage 11, RNA in situ)
- btd: (embryonic stage 12, RNA in situ); (embryonic stage 11, RNA in situ)
- btn: (embryonic stage 12, RNA in situ); (embryonic stage 11, RNA in situ)
- CalpA: (embryonic stage 11, RNA in situ); (embryonic stage 12, RNA in situ)
- Calr: (embryonic stage 8, RNA in situ); (embryonic stage 9, RNA in situ); 4 more
- Ccdc85: (embryonic stage 12, RNA in situ); (embryonic stage 11, RNA in situ)
- Cdk7: (embryonic stage 12, RNA in situ); (embryonic stage 11, RNA in situ)
- CG10479: (embryonic stage 11, RNA in situ); (embryonic stage 12, RNA in situ)
- CG10591 (uncharacterized protein): (embryonic stage 12, RNA in situ); (embryonic stage 11, RNA in situ)
- CG10939: (embryonic stage 11, RNA in situ); (embryonic stage 12, RNA in situ)
- CG11069: (embryonic stage 12, RNA in situ); (embryonic stage 11, RNA in situ)
- CG11275: (embryonic stage 12, RNA in situ); (embryonic stage 11, RNA in situ)
- CG12075 (uncharacterized protein): (embryonic stage 11, RNA in situ); (embryonic stage 12, RNA in situ)
- CG12581: (embryonic stage 11, RNA in situ); (embryonic stage 12, RNA in situ)
- CG12592: (embryonic stage 11, RNA in situ); (embryonic stage 12, RNA in situ)
- CG1273 (uncharacterized protein): (embryonic stage 11, RNA in situ); (embryonic stage 12, RNA in situ)
- CG13033: (embryonic stage 11, RNA in situ); (embryonic stage 12, RNA in situ)
- CG13894: (embryonic stage 11, RNA in situ); (embryonic stage 12, RNA in situ)
- CG13912: (embryonic stage 11, RNA in situ); (embryonic stage 12, RNA in situ)
- CG14110 (uncharacterized protein): (embryonic stage 11, RNA in situ); (embryonic stage 12, RNA in situ)
- CG14937: (embryonic stage 12, RNA in situ); (embryonic stage 11, RNA in situ)
- CG15480: (embryonic stage 11, RNA in situ); (embryonic stage 12, RNA in situ)
- CG17549: (embryonic stage 11, RNA in situ); (embryonic stage 12, RNA in situ)
- CG2310: (embryonic stage 12, RNA in situ); (embryonic stage 11, RNA in situ)
- CG2812: (embryonic stage 12, RNA in situ); (embryonic stage 11, RNA in situ)
- CG3036: (embryonic stage 12, RNA in situ); (embryonic stage 11, RNA in situ)
- CG3097: (embryonic stage 9, RNA in situ); (embryonic stage 12, RNA in situ); 2 more
- CG31121: (embryonic stage 11, RNA in situ); (embryonic stage 12, RNA in situ)
- CG32066: (embryonic stage 12, RNA in situ); (embryonic stage 11, RNA in situ)
- CG32982: (embryonic stage 11, RNA in situ); (embryonic stage 12, RNA in situ)
- CG3829: (embryonic stage 11, RNA in situ); (embryonic stage 12, RNA in situ)
- CG4194: (embryonic stage 12, RNA in situ); (embryonic stage 11, RNA in situ)
- CG42342: (embryonic stage 11, RNA in situ); (embryonic stage 12, RNA in situ)
- CG4440: (embryonic stage 12, RNA in situ); (embryonic stage 11, RNA in situ)
- CG4455: (embryonic stage 12, RNA in situ); (embryonic stage 11, RNA in situ)
- CG46385 (uncharacterized protein): (embryonic stage 12, RNA in situ); (embryonic stage 11, RNA in situ)
- CG4702: (embryonic stage 11, RNA in situ); (embryonic stage 12, RNA in situ)
- CG4951: (embryonic stage 12, RNA in situ); (embryonic stage 11, RNA in situ)
- CG5885 (uncharacterized protein): (embryonic stage 11, RNA in situ); (embryonic stage 12, RNA in situ)
- CG6178: (embryonic stage 11, RNA in situ); (embryonic stage 12, RNA in situ)
- CG6398: (embryonic stage 10, RNA in situ); (embryonic stage 12, RNA in situ); 2 more
- CG7296 (uncharacterized protein): (embryonic stage 12, RNA in situ); (embryonic stage 11, RNA in situ)
- CG7991: (embryonic stage 11, RNA in situ); (embryonic stage 12, RNA in situ)
- CG8034: (embryonic stage 11, RNA in situ); (embryonic stage 12, RNA in situ)
- CG8066: (embryonic stage 11, RNA in situ); (embryonic stage 12, RNA in situ)
- CG8089: (embryonic stage 12, RNA in situ); (embryonic stage 11, RNA in situ)
- CG8249: (embryonic stage 12, RNA in situ); (embryonic stage 11, RNA in situ)
- CG8306: (embryonic stage 11, RNA in situ); (embryonic stage 12, RNA in situ)
- CG8312: (embryonic stage 12, RNA in situ); (embryonic stage 11, RNA in situ)
- CG8483: (embryonic stage 11, RNA in situ); (embryonic stage 12, RNA in situ)
- CG8788: (embryonic stage 12, RNA in situ); (embryonic stage 11, RNA in situ)
- CG9628: (embryonic stage 12, RNA in situ); (embryonic stage 11, RNA in situ)
- chas: (embryonic stage 11, RNA in situ); (embryonic stage 12, RNA in situ)
- chn: (embryonic stage 11, RNA in situ); (embryonic stage 12, RNA in situ)
- chrb: (embryonic stage 11, RNA in situ); (embryonic stage 12, RNA in situ)
- ci: (embryonic stage 11, RNA in situ); (embryonic stage 12, RNA in situ)
- Cln7: (embryonic stage 12, RNA in situ); (embryonic stage 11, RNA in situ)
- cold: (embryonic stage 11, RNA in situ); (embryonic stage 12, RNA in situ)
- comm: (embryonic stage 12, RNA in situ); (embryonic stage 11, RNA in situ)
- comm2: (embryonic stage 11, RNA in situ); (embryonic stage 12, RNA in situ)
- Cont: (embryonic stage 11, RNA in situ); (embryonic stage 12, RNA in situ)
- Coop: (embryonic stage 11, RNA in situ); (embryonic stage 12, RNA in situ)
- cora: (embryonic stage 11, RNA in situ); (embryonic stage 12, RNA in situ)
- corto: (embryonic stage 12, RNA in situ); (embryonic stage 11, RNA in situ)
- crok: (embryonic stage 12, RNA in situ); (embryonic stage 11, RNA in situ)
- CycB3: (embryonic stage 12, RNA in situ); (embryonic stage 11, RNA in situ)
- Cys: (embryonic stage 12, RNA in situ); (embryonic stage 11, RNA in situ)
- Cyt-b5: (embryonic stage 12, RNA in situ); (embryonic stage 11, RNA in situ)
- D19A: (embryonic stage 11, RNA in situ); (embryonic stage 12, RNA in situ)
- dachs: (embryonic stage 11, RNA in situ); (embryonic stage 12, RNA in situ)
- dan: (embryonic stage 11, RNA in situ); (embryonic stage 12, RNA in situ)
- dap: (embryonic stage 11, RNA in situ); (embryonic stage 12, RNA in situ)
- dbo: (embryonic stage 12, RNA in situ); (embryonic stage 11, RNA in situ)
- dco: (embryonic stage 11, RNA in situ); (embryonic stage 12, RNA in situ)
- Dcp-1: (embryonic stage 12, RNA in situ); (embryonic stage 11, RNA in situ)
- Delta: (embryonic stage 11, RNA in situ); (embryonic stage 12, RNA in situ)
- Dfd: (embryonic stage 12, RNA in situ); (embryonic stage 9, RNA in situ); 2 more
- Dg: (embryonic stage 11, RNA in situ); (embryonic stage 12, RNA in situ)
- Diap1: (embryonic stage 12, RNA in situ); (embryonic stage 11, RNA in situ)
- disco: (embryonic stage 11, RNA in situ); (embryonic stage 12, RNA in situ)
- disco-r: (embryonic stage 12, RNA in situ); (embryonic stage 11, RNA in situ)
- dlp: (embryonic stage 11, RNA in situ); (embryonic stage 10, RNA in situ); 2 more
- DnaJ-1: (embryonic stage 11, RNA in situ); (embryonic stage 12, RNA in situ)
- Doc2: (embryonic stage 11, RNA in situ); (embryonic stage 12, RNA in situ)
- dpa: (embryonic stage 12, RNA in situ); (embryonic stage 11, RNA in situ)
- dpn: (embryonic stage 12, RNA in situ); (embryonic stage 11, RNA in situ)
- Dr: (embryonic stage 11, RNA in situ); (embryonic stage 12, RNA in situ)
- drm: (embryonic stage 12, RNA in situ); (embryonic stage 11, RNA in situ)
- dve: (embryonic stage 12, RNA in situ); (embryonic stage 11, RNA in situ)
- E(spl)m2-BFM: (embryonic stage 11, RNA in situ); (embryonic stage 12, RNA in situ)
- E(spl)m3-HLH: (embryonic stage 11, RNA in situ); (embryonic stage 12, RNA in situ)
- E(spl)m5-HLH: (embryonic stage 12, RNA in situ); (embryonic stage 11, RNA in situ)
- E(spl)m7-HLH: (embryonic stage 12, RNA in situ); (embryonic stage 11, RNA in situ)
- E(spl)mbeta-HLH: (embryonic stage 12, RNA in situ); (embryonic stage 11, RNA in situ)
- E(spl)mdelta-HLH: (embryonic stage 12, RNA in situ); (embryonic stage 11, RNA in situ)
- ed: (embryonic stage 12, RNA in situ); (embryonic stage 11, RNA in situ)
- edl: (embryonic stage 12, RNA in situ); (embryonic stage 11, RNA in situ)
- Egfr: (embryonic stage 12, RNA in situ); (embryonic stage 11, RNA in situ)
- egl: (embryonic stage 12, RNA in situ); (embryonic stage 11, RNA in situ)
- eIF4E1: (embryonic stage 11, RNA in situ); (embryonic stage 12, RNA in situ)
- emc: (embryonic stage 11, RNA in situ); (embryonic stage 12, RNA in situ)
- ems: (embryonic stage 12, RNA in situ); (embryonic stage 11, RNA in situ)
- en: (embryonic stage 11, immunohistochemistry) PMID:7600986; (embryonic stage 12, RNA in situ); 2 more
- esn: (embryonic stage 10, RNA in situ); (embryonic stage 9, RNA in situ); 2 more
- Esp: (embryonic stage 12, RNA in situ); (embryonic stage 11, RNA in situ)
- exd: (embryonic stage 12, RNA in situ); (embryonic stage 11, RNA in situ)
- Fas3 (Fasciclin 3): (embryonic stage 11, RNA in situ); (embryonic stage 12, RNA in situ)
- fd96Cb: (embryonic stage 9, RNA in situ); (embryonic stage 11, RNA in situ); 2 more
- fj: (embryonic stage 12, RNA in situ); (embryonic stage 11, RNA in situ)
- Fkbp39: (embryonic stage 12, RNA in situ); (embryonic stage 11, RNA in situ)
- fng: (embryonic stage 11, RNA in situ); (embryonic stage 12, RNA in situ)
- fra: (embryonic stage 11, RNA in situ); (embryonic stage 12, RNA in situ)
- ft: (embryonic stage 12, RNA in situ); (embryonic stage 11, RNA in situ)
- fz2: (embryonic stage 10, RNA in situ); (embryonic stage 9, RNA in situ)
- Gbs-70E: (embryonic stage 12, RNA in situ); (embryonic stage 11, RNA in situ)
- gce: (embryonic stage 11, RNA in situ); (embryonic stage 12, RNA in situ)
- gcm: (embryonic stage 12, RNA in situ); (embryonic stage 11, RNA in situ)
- Gfat2: (embryonic stage 11, RNA in situ); (embryonic stage 12, RNA in situ)
- Gli: (embryonic stage 12, RNA in situ); (embryonic stage 11, RNA in situ)
- Gp150: (embryonic stage 11, RNA in situ); (embryonic stage 12, RNA in situ)
- grh: (embryonic stage 11, RNA in situ); (embryonic stage 12, RNA in situ)
- Grp170: (embryonic stage 11, RNA in situ); (embryonic stage 12, RNA in situ)
- gsb: (embryonic stage 11, RNA in situ); (embryonic stage 12, RNA in situ)
- gukh (GUK-holder): (embryonic stage 12, RNA in situ); (embryonic stage 11, RNA in situ)
- Hat1: (embryonic stage 11, RNA in situ); (embryonic stage 12, RNA in situ)
- hid: (embryonic stage 12, RNA in situ); (embryonic stage 11, RNA in situ)
- hig: (embryonic stage 11, RNA in situ); (embryonic stage 12, RNA in situ)
- Hmgcr: (embryonic stage 11, RNA in situ); (embryonic stage 12, RNA in situ)
- Hou: (embryonic stage 11, RNA in situ); (embryonic stage 12, RNA in situ)
- Hr39: (embryonic stage 11, RNA in situ); (embryonic stage 12, RNA in situ)
- hth: (embryonic stage 12, RNA in situ); (embryonic stage 11, RNA in situ)
- ImpL2: (embryonic stage 11, RNA in situ); (embryonic stage 12, RNA in situ)
- inv: (embryonic stage 12, RNA in situ); (embryonic stage 11, RNA in situ)
- Invadolysin: (embryonic stage 11, RNA in situ); (embryonic stage 12, RNA in situ)
- Inx2: (embryonic stage 11, RNA in situ); (embryonic stage 12, RNA in situ)
- Inx3: (embryonic stage 11, RNA in situ); (embryonic stage 12, RNA in situ)
- jumu: (embryonic stage 11, RNA in situ); (embryonic stage 12, RNA in situ)
- kek5: (embryonic stage 11, RNA in situ); (embryonic stage 12, RNA in situ)
- kmr: (embryonic stage 12, RNA in situ); (embryonic stage 11, RNA in situ)
- kni: (embryonic stage 10, RNA in situ); (embryonic stage 11, RNA in situ); 2 more
- knrl: (embryonic stage 12, RNA in situ); (embryonic stage 11, RNA in situ)
- kune: (embryonic stage 11, RNA in situ); (embryonic stage 12, RNA in situ)
- l(1)G0320: (embryonic stage 12, RNA in situ); (embryonic stage 11, RNA in situ)
- l(3)05822: (embryonic stage 11, RNA in situ); (embryonic stage 12, RNA in situ)
- l(3)neo38: (embryonic stage 12, RNA in situ); (embryonic stage 11, RNA in situ)
- Lac: (embryonic stage 11, RNA in situ); (embryonic stage 12, RNA in situ)
- lama: (embryonic stage 12, RNA in situ); (embryonic stage 11, RNA in situ)
- LanA: (embryonic stage 11, RNA in situ); (embryonic stage 12, RNA in situ)
- Letm1: (embryonic stage 11, RNA in situ); (embryonic stage 12, RNA in situ)
- Lmx1a: (embryonic stage 11, RNA in situ); (embryonic stage 12, RNA in situ)
- lncRNA:roX1 (long non-coding RNA on the X 1): (embryonic stage 12, RNA in situ); (embryonic stage 11, RNA in situ)
- loco: (embryonic stage 12, RNA in situ); (embryonic stage 11, RNA in situ)
- Lrch: (embryonic stage 12, RNA in situ); (embryonic stage 11, RNA in situ)
- mas: (embryonic stage 11, RNA in situ); (embryonic stage 12, RNA in situ)
- Mcm2: (embryonic stage 9, RNA in situ); (embryonic stage 10, RNA in situ)
- Med: (embryonic stage 11, RNA in situ); (embryonic stage 12, RNA in situ)
- Meltrin: (embryonic stage 10, RNA in situ); (embryonic stage 9, RNA in situ)
- mew: (embryonic stage 11, RNA in situ); (embryonic stage 12, RNA in situ)
- mgl: (embryonic stage 12, RNA in situ); (embryonic stage 11, RNA in situ)
- mid: (embryonic stage 11, RNA in situ); (embryonic stage 12, RNA in situ); 2 more
- miple1: (embryonic stage 11, RNA in situ); (embryonic stage 12, RNA in situ)
- mirr: (embryonic stage 12, RNA in situ); (embryonic stage 11, RNA in situ)
- Moe: (embryonic stage 12, RNA in situ); (embryonic stage 11, RNA in situ)
- mthl5: (embryonic stage 12, RNA in situ); (embryonic stage 11, RNA in situ)
- Nek2 (Nek2): (embryonic stage 11, RNA in situ); (embryonic stage 12, RNA in situ)
- nkd (naked cuticle): (embryonic stage 12, RNA in situ); (embryonic stage 11, RNA in situ)
- NtR: (embryonic stage 11, RNA in situ); (embryonic stage 12, RNA in situ)
- nub: (embryonic stage 9, RNA in situ); (embryonic stage 10, RNA in situ)
- nvy: (embryonic stage 11, RNA in situ); (embryonic stage 12, RNA in situ)
- nw: (embryonic stage 12, RNA in situ); (embryonic stage 11, RNA in situ)
- nxf2 (nuclear RNA export factor 2): (embryonic stage 12, RNA in situ); (embryonic stage 11, RNA in situ)
- Obp99a: (embryonic stage 11, RNA in situ); (embryonic stage 12, RNA in situ)
- Ocho: (embryonic stage 11, RNA in situ); (embryonic stage 12, RNA in situ)
- odd: (embryonic stage 12, RNA in situ); (embryonic stage 11, RNA in situ)
- ogre: (embryonic stage 12, RNA in situ); (embryonic stage 11, RNA in situ)
- out: (embryonic stage 11, RNA in situ); (embryonic stage 12, RNA in situ)
- ovo (ovo): (embryonic stage 11, RNA in situ); (embryonic stage 12, RNA in situ)
- Pal1: (embryonic stage 11, RNA in situ); (embryonic stage 12, RNA in situ)
- pdgy: (embryonic stage 11, RNA in situ); (embryonic stage 12, RNA in situ)
- Pdi: (embryonic stage 12, RNA in situ); (embryonic stage 11, RNA in situ)
- Pdk1: (embryonic stage 12, RNA in situ); (embryonic stage 11, RNA in situ)
- pdm2: (embryonic stage 12, RNA in situ); (embryonic stage 11, RNA in situ)
- Pgant1: (embryonic stage 11, RNA in situ); (embryonic stage 12, RNA in situ)
- Pgant7: (embryonic stage 11, RNA in situ); (embryonic stage 12, RNA in situ)
- ph-p: (embryonic stage 10, in situ reporter) PMID:7600986; (embryonic stage 11, in situ reporter) PMID:7600986
- PH4alphaEFB (prolyl-4-hydroxylase-alpha EFB): (embryonic stage 11, RNA in situ); (embryonic stage 12, RNA in situ)
- phyl: (embryonic stage 11, RNA in situ); (embryonic stage 12, RNA in situ)
- Piezo: (embryonic stage 11, RNA in situ); (embryonic stage 12, RNA in situ)
- pnt: (embryonic stage 12, RNA in situ); (embryonic stage 11, RNA in situ)
- prd: (embryonic stage 11, RNA in situ); (embryonic stage 12, RNA in situ)
- Ptpmeg: (embryonic stage 11, RNA in situ); (embryonic stage 12, RNA in situ)
- Ptr: (embryonic stage 11, RNA in situ); (embryonic stage 12, RNA in situ)
- Pvf1: (embryonic stage 12, RNA in situ); (embryonic stage 11, RNA in situ)
- Pvf3: (embryonic stage 12, RNA in situ); (embryonic stage 11, RNA in situ)
- pxb: (embryonic stage 11, RNA in situ); (embryonic stage 12, RNA in situ)
- pyd: (embryonic stage 11, RNA in situ); (embryonic stage 12, RNA in situ)
- pyd3: (embryonic stage 11, RNA in situ); (embryonic stage 12, RNA in situ)
- qsm: (embryonic stage 12, RNA in situ); (embryonic stage 11, RNA in situ)
- rau: (embryonic stage 11, RNA in situ); (embryonic stage 12, RNA in situ)
- rdx: (embryonic stage 11, RNA in situ); (embryonic stage 12, RNA in situ)
- RhoGAP18B: (embryonic stage 12, RNA in situ); (embryonic stage 11, RNA in situ)
- RhoGAP71E (Rho GTPase activating protein at 71E): (embryonic stage 12, RNA in situ); (embryonic stage 11, RNA in situ)
- RhoU: (embryonic stage 12, RNA in situ); (embryonic stage 11, RNA in situ)
- rib: (embryonic stage 12, RNA in situ); (embryonic stage 11, RNA in situ)
- Rif1: (embryonic stage 12, RNA in situ); (embryonic stage 11, RNA in situ)
- roq: (embryonic stage 12, RNA in situ); (embryonic stage 11, RNA in situ)
- RPA1: (embryonic stage 11, RNA in situ); (embryonic stage 12, RNA in situ)
- rpr: (embryonic stage 11, RNA in situ); (embryonic stage 12, RNA in situ)
- Rrp1: (embryonic stage 12, RNA in situ); (embryonic stage 11, RNA in situ)
- rump: (embryonic stage 11, RNA in situ); (embryonic stage 12, RNA in situ)
- run: (embryonic stage 11, RNA in situ); (embryonic stage 12, RNA in situ)
- S: (embryonic stage 11, RNA in situ); (embryonic stage 12, RNA in situ)
- SAK (Sak kinase): (embryonic stage 11, RNA in situ); (embryonic stage 12, RNA in situ)
- sala: (embryonic stage 11, RNA in situ); (embryonic stage 12, RNA in situ)
- Sar1: (embryonic stage 12, RNA in situ); (embryonic stage 11, RNA in situ)
- Sarm: (embryonic stage 12, RNA in situ); (embryonic stage 11, RNA in situ)
- sc: (embryonic stage 10, RNA in situ); (embryonic stage 9, RNA in situ)
- Scr: (embryonic stage 11, RNA in situ); (embryonic stage 12, RNA in situ)
- Sdc: (embryonic stage 12, RNA in situ); (embryonic stage 11, RNA in situ)
- sdt: (embryonic stage 12, RNA in situ); (embryonic stage 11, RNA in situ)
- Sec24CD: (embryonic stage 12, RNA in situ); (embryonic stage 11, RNA in situ)
- Sec61alpha (Sec61 alpha subunit): (embryonic stage 11, RNA in situ); (embryonic stage 12, RNA in situ)
- Sema2a: (embryonic stage 12, RNA in situ); (embryonic stage 11, RNA in situ)
- Sema5c (Semaphorin 5c): (embryonic stage 12, RNA in situ); (embryonic stage 11, RNA in situ)
- shg: (embryonic stage 12, RNA in situ); (embryonic stage 11, RNA in situ)
- shn: (embryonic stage 12, RNA in situ); (embryonic stage 11, RNA in situ)
- Shrm: (embryonic stage 11, RNA in situ); (embryonic stage 12, RNA in situ)
- Sirup: (embryonic stage 11, RNA in situ); (embryonic stage 12, RNA in situ)
- siz: (embryonic stage 11, RNA in situ); (embryonic stage 12, RNA in situ)
- skd: (embryonic stage 11, RNA in situ); (embryonic stage 12, RNA in situ)
- slmb: (embryonic stage 12, RNA in situ); (embryonic stage 11, RNA in situ)
- slp1: (embryonic stage 11, RNA in situ); (embryonic stage 12, RNA in situ)
- slp2: (embryonic stage 11, RNA in situ); (embryonic stage 12, RNA in situ)
- smal: (embryonic stage 11, RNA in situ); (embryonic stage 12, RNA in situ)
- sob: (embryonic stage 12, RNA in situ); (embryonic stage 11, RNA in situ)
- sog: (embryonic stage 12, RNA in situ); (embryonic stage 11, RNA in situ)
- Sox21b: (embryonic stage 11, RNA in situ); (embryonic stage 12, RNA in situ)
- SoxN: (embryonic stage 12, RNA in situ); (embryonic stage 11, RNA in situ)
- spi: (embryonic stage 12, RNA in situ); (embryonic stage 11, RNA in situ)
- spidey: (embryonic stage 11, RNA in situ); (embryonic stage 12, RNA in situ)
- spir: (embryonic stage 12, RNA in situ); (embryonic stage 11, RNA in situ)
- Spn42Da: (embryonic stage 12, RNA in situ); (embryonic stage 11, RNA in situ)
- Stat92E: (embryonic stage 10, RNA in situ); (embryonic stage 11, RNA in situ); 2 more
- step: (embryonic stage 12, RNA in situ); (embryonic stage 11, RNA in situ)
- Taf13: (embryonic stage 11, RNA in situ); (embryonic stage 12, RNA in situ)
- tal-1A: (embryonic stage 11, RNA in situ); (embryonic stage 12, RNA in situ)
- tal-2A: (embryonic stage 12, RNA in situ); (embryonic stage 11, RNA in situ)
- tal-3A (tarsal-less 3A): (embryonic stage 11, RNA in situ); (embryonic stage 12, RNA in situ)
- tal-AA: (embryonic stage 12, RNA in situ); (embryonic stage 11, RNA in situ)
- tkv: (embryonic stage 12, RNA in situ); (embryonic stage 11, RNA in situ)
- tld: (embryonic stage 12, RNA in situ); (embryonic stage 11, RNA in situ)
- Tm1: (embryonic stage 12, RNA in situ); (embryonic stage 11, RNA in situ)
- Tmem214: (embryonic stage 11, RNA in situ); (embryonic stage 12, RNA in situ)
- tmod: (embryonic stage 12, RNA in situ); (embryonic stage 11, RNA in situ)
- Toll-6: (embryonic stage 11, RNA in situ); (embryonic stage 12, RNA in situ)
- Toll-7: (embryonic stage 11, RNA in situ); (embryonic stage 12, RNA in situ)
- TP53INP: (embryonic stage 12, RNA in situ); (embryonic stage 11, RNA in situ)
- TppII: (embryonic stage 11, RNA in situ); (embryonic stage 12, RNA in situ)
- TRAM: (embryonic stage 12, RNA in situ); (embryonic stage 11, RNA in situ)
- trn: (embryonic stage 11, RNA in situ); (embryonic stage 12, RNA in situ)
- trx: (embryonic stage 12, RNA in situ); (embryonic stage 11, RNA in situ)
- Tsf2: (embryonic stage 11, RNA in situ); (embryonic stage 12, RNA in situ)
- tsh (teashirt): (embryonic stage 11, RNA in situ); (embryonic stage 12, RNA in situ)
- Tsp42Ea: (embryonic stage 12, RNA in situ); (embryonic stage 11, RNA in situ)
- Tsp96F: (embryonic stage 11, RNA in situ); (embryonic stage 12, RNA in situ)
- ttk: (embryonic stage 11, RNA in situ); (embryonic stage 12, RNA in situ)
- tutl (turtle): (embryonic stage 12, RNA in situ); (embryonic stage 11, RNA in situ)
- twz: (embryonic stage 11, RNA in situ); (embryonic stage 12, RNA in situ)
- Uba5 (Ubiquitin-like activating enzyme 5): (embryonic stage 12, RNA in situ); (embryonic stage 11, RNA in situ)
- Ufl1: (embryonic stage 11, RNA in situ); (embryonic stage 12, RNA in situ)
- Vajk4: (embryonic stage 12, RNA in situ); (embryonic stage 11, RNA in situ)
- Vdup1: (embryonic stage 11, RNA in situ); (embryonic stage 12, RNA in situ)
- wbl: (embryonic stage 12, RNA in situ); (embryonic stage 11, RNA in situ)
- Wdr62: (embryonic stage 12, RNA in situ); (embryonic stage 11, RNA in situ)
- wg: (embryonic stage 12, RNA in situ); (embryonic stage 11, RNA in situ)
- wgn: (embryonic stage 12, RNA in situ); (embryonic stage 11, RNA in situ)
- whd: (embryonic stage 11, RNA in situ); (embryonic stage 12, RNA in situ)
- wnd: (embryonic stage 11, RNA in situ); (embryonic stage 9, RNA in situ); 2 more
- Wnt4: (embryonic stage 12, RNA in situ); (embryonic stage 11, RNA in situ)
- Xbp1: (embryonic stage 12, RNA in situ); (embryonic stage 11, RNA in situ)
- Xrp1: (embryonic stage 12, RNA in situ); (embryonic stage 11, RNA in situ)
- yellow-e3 (yellow-e3): (embryonic stage 11, RNA in situ); (embryonic stage 12, RNA in situ)
- yin: (embryonic stage 12, RNA in situ); (embryonic stage 11, RNA in situ)

Further genes annotated to more specific terms (3):
- l(1)sc (lethal of scute)
- neur (neuralized)
- sca (scabrous)
